Disease: osteogenesis imperfecta type 9
Species: Homo sapiens
Database: Rat Genome Database disease ontology annotations
Description: An osteogenesis imperfecta that has material basis in mutation in the PPIB gene on chromosome 15q22.
Identifier: DOID:0110349
Synonyms: OI9; OI, Type IX; Osteogenesis Imperfecta, Sillence Type II-III, Without Abnormality of Type I Collagen; osteogenesis imperfecta type IX; PPIB-RELATED CONDITION
Parent terms: is a autosomal recessive disease; is a osteogenesis imperfecta
Evidence codes: EXP inferred from experiment; IAGP association of genotype and phenotype; ISS sequence or structural similarity

Genes annotated directly (1):
- PPIB (peptidylprolyl isomerase B): EXP from CTD; IAGP from ClinVar; IAGP from OMIM; 3 more
